Organism: Saccharomyces cerevisiae S288C
Source: Gene Ontology annotations
Aspect: cellular component
Evidence codes: IBA biological aspect of ancestor

Genes annotated directly (1):
- NUR1 (Nur1p): is active in, IBA

Further genes annotated to more specific terms (3):
- CSE4 (centromeric DNA-binding histone H3-like protein CSE4)
- HHT1 (histone H3)
- HHT2 (histone H3)

GO term: CENP-A containing chromatin
The specialized chromatin located in the centromeric core region or the entire centromeric region in organisms with point centromeres, which is enriched for CENP-A-containing nucleosomes. This chromatin forms a 3-dimensional structure which provides a platform for kinetochore assembly and microtubule attachment.
Identifier: GO:0061638
Synonyms: centromeric core region chromatin; chromatin containing CENP-A
Parent terms: is a chromatin; part of chromosome, centromeric core domain
Child terms with annotated genes: CENP-A containing nucleosome (3)
